# extracellular ligand-gated monoatomic ion channel activity

Organism: Bos taurus
Source: Gene Ontology annotations
Aspect: molecular function
Evidence codes: IEA electronic annotation

Enables the transmembrane transfer of an ion by a channel that opens when a specific extracellular ligand has been bound by the channel complex or one of its constituent parts.

Genes annotated directly: enables, IEA (45):
- CHRNA5 (cholinergic receptor nicotinic alpha 5 subunit)
- GABRB3 (gamma-aminobutyric acid type A receptor subunit beta3)
- GABRQ (gamma-aminobutyric acid type A receptor subunit theta)
- GABRR3 (gamma-aminobutyric acid type A receptor rho3 subunit)
- GABRG1 (gamma-aminobutyric acid type A receptor subunit gamma1)
- GABRA1 (gamma-aminobutyric acid type A receptor subunit alpha1)
- GABRE (gamma-aminobutyric acid type A receptor subunit epsilon)
- HTR3B (5-hydroxytryptamine receptor 3B)
- GLRA3 (glycine receptor alpha 3)
- GABRD (gamma-aminobutyric acid type A receptor subunit delta)
- CHRNB4 (cholinergic receptor nicotinic beta 4 subunit)
- GABRA3 (gamma-aminobutyric acid type A receptor subunit alpha3)
- GABRA2 (gamma-aminobutyric acid type A receptor subunit alpha2)
- CHRNA3 (cholinergic receptor nicotinic alpha 3 subunit)
- GABRP (gamma-aminobutyric acid type A receptor subunit pi)
- HTR3C (5-hydroxytryptamine (serotonin) receptor 3C, ionotropic)
- CHRNG (cholinergic receptor nicotinic gamma subunit)
- GABRG2 (gamma-aminobutyric acid type A receptor subunit gamma2)
- GABRA5 (gamma-aminobutyric acid type A receptor subunit alpha5)
- TRPV1 (transient receptor potential cation channel subfamily V member 1)
- GABRB1 (gamma-aminobutyric acid type A receptor subunit beta1)
- ZACN (zinc activated ion channel)
- CHRNE (cholinergic receptor nicotinic epsilon subunit)
- CHRNB2 (cholinergic receptor nicotinic beta 2 subunit)
- CHRNA9 (cholinergic receptor nicotinic alpha 9 subunit)
- GABRG3 (gamma-aminobutyric acid type A receptor subunit gamma3)
- GABRB2 (gamma-aminobutyric acid type A receptor subunit beta2)
- GABRA6 (gamma-aminobutyric acid type A receptor subunit alpha6)
- GABRR2 (gamma-aminobutyric acid type A receptor subunit rho2)
- LOC616094 (5-hydroxytryptamine receptor 3E)
- CHRNA10 (cholinergic receptor nicotinic alpha 10 subunit)
- CHRNA6 (cholinergic receptor nicotinic alpha 6 subunit)
- GABRA4 (gamma-aminobutyric acid type A receptor subunit alpha4)
- CHRNA1 (cholinergic receptor nicotinic alpha 1 subunit)
- CHRNA4 (cholinergic receptor nicotinic alpha 4 subunit)
- CHRNA2 (cholinergic receptor nicotinic alpha 2 subunit)
- GLRA4 (glycine receptor alpha 4)
- CHRNB1 (cholinergic receptor nicotinic beta 1 subunit)
- GLRB (glycine receptor beta)
- LOC112441549 (neuronal acetylcholine receptor subunit alpha-10)
- HTR3A (5-hydroxytryptamine receptor 3A)
- GLRA1 (glycine receptor alpha 1)
- CHRND (cholinergic receptor nicotinic delta subunit)
- CHRNA7 (cholinergic receptor, nicotinic, alpha 7)
- CHRNB3 (cholinergic receptor nicotinic beta 3 subunit)

Further genes annotated to more specific terms (23):
GRIA1 GRIA2 GRIA3 GRIA4 GRID2 GRIK3 GRIK4 GRIK5 GRIN1 GRIN2A GRIN2B GRIN2C GRIN2D GRIN3A GRIN3B ITGAE P2RX1 P2RX2 P2RX3 P2RX4 P2RX6 P2RX7 SLC17A7

Identifier: GO:0005230
Parent terms: is a ligand-gated monoatomic ion channel activity
Child terms with annotated genes: excitatory extracellular ligand-gated monoatomic ion channel activity (29); inhibitory extracellular ligand-gated monoatomic ion channel activity (4); transmitter-gated monoatomic ion channel activity (55)
